# mast cell homeostasis (GO:0033023)

Organism: Mus musculus
Source: miEAA, GO Annotations indirect mature

microRNAs (2):
- mmu-miR-149-5p
- mmu-miR-24-3p
